# Fibroblast, Breast, Breast Cancer

Organism: Mus musculus
Source: CellMarker 2.0
Tissue: Breast
Condition: Breast Cancer

Marker genes (9):
- Fap (fibroblast activation protein): experiment (PMID 35042959)
- α-SMA: experiment (PMID 35042959)
- vimentin: experiment (PMID 35042959)
- caveolin: experiment (PMID 35042959)
- Col3a1 (collagen, type III, alpha 1): experiment (PMID 34030676)
- N-cadherin: experiment (PMID 35042959)
- S100a4 (S100 calcium binding protein A4): experiment (PMID 35042959)
- Pdgfrb (platelet derived growth factor receptor, beta polypeptide): experiment (PMID 35042959)
- Pdgfra (platelet derived growth factor receptor, alpha polypeptide): reported as CD140a; experiment (PMID 31044053, 31444334)

Cell Ontology: CL:0000057
Papers: Tumor-secreted extracellular vesicles promote the activation of cancer-associated fibroblasts via the transfer of microRNA-125b. Journal of extracellular vesicles 2019 (PMID 31044053) | Single-cell profiling guided combinatorial immunotherapy for fast-evolving CDK4/6 inhibitor-resistant HER2-positive breast cancer. Nature communications 2019 (PMID 31444334) | Single-cell transcriptomics reveals the effect of PD-L1/TGF-β blockade on the tumor microenvironment. BMC biology 2021 (PMID 34030676) | STAT3 induces breast cancer growth via ANGPTL4, MMP13 and STC1 secretion by cancer associated fibroblasts. Oncogene 2022 (PMID 35042959) | Insights into immune escape during tumor evolution and response to immunotherapy using a rat model of breast cancer. Cancer immunology research 2022 (PMID 35446942)
